# pheromone production variant

Organism: Caenorhabditis elegans
Source: WormBase phenotype annotations

Animals exhibit variations in the amount and/or quality of pheromone produced compared to control animals at a defined stage.

Genes whose perturbation gives this phenotype (5):
- fog-2 (F-box domain-containing protein): (allele) WBPaper00046134
- spe-8 (Spermatocyte protein spe-8): (allele) WBPaper00046134
- egg-3 (Protein tyrosine phosphatase-like protein egg-3): (allele) WBPaper00046134
- ceh-18 (Homeobox protein ceh-18;POU domain protein): (allele) WBPaper00046134
- daf-22 (Non-specific lipid-transfer protein-like 2): (allele) WBPaper00040651

Identifier: WBPhenotype:0002381
Parent terms: is a organism metabolism processing variant
